# abnormal dendritic cell number

Organism: Mus musculus
Source: Mouse Genome Informatics, Mammalian Phenotype annotations of single-gene genotypes

anomaly in the number of a cells of hematopoietic origin, typically resident in particular tissues, specialized in the uptake, processing, and transport of antigens to lymph nodes for the purpose of stimulating an immune response via T cell activation

Genes whose perturbation gives this phenotype (5):
- Ikzf1 (IKAROS family zinc finger 1): Ikzf1<tm2Kge>/Ikzf1<tm2Kge> PMID:8986714
- Bcl3 (B cell leukemia/lymphoma 3): Bcl3<tm1Rie>/Bcl3<tm1Rie> PMID:12055593
- Plet1 (placenta expressed transcript 1): Plet1<tm1Cupe>/Plet1<tm1Cupe> PMID:30537036
- Il1rn (interleukin 1 receptor antagonist): Il1rn<tm1Sush>/Il1rn<tm1Sush> PMID:15749858
- Itgam (integrin alpha M): Itgam<m1Btlr>/Itgam<m1Btlr>; Itgam<m1Btlr>/Itgam<+>

Further genes annotated to more specific terms (114):
- 1700016L21Rik (RIKEN cDNA 1700016L21 gene)
- Abcg1 (ATP binding cassette subfamily G member 1)
- Ada (adenosine deaminase)
- Aire (autoimmune regulator)
- Arhgef1 (Rho guanine nucleotide exchange factor 1)
- Arpc1b (actin related protein 2/3 complex, subunit 1B)
- Bach2 (BTB and CNC homology, basic leucine zipper transcription factor 2)
- Batf3 (basic leucine zipper transcription factor, ATF-like 3)
- Bcl11a (BCL11 transcription factor A)
- Camp (cathelicidin antimicrobial peptide)
- Ccl2 (C-C motif chemokine ligand 2)
- Ccr2 (C-C motif chemokine receptor 2)
- Ccr7 (C-C motif chemokine receptor 7)
- Cd207 (CD207 antigen)
- Cd302 (CD302 antigen)
- Ciita (class II transactivator)
- Clec4a2 (C-type lectin domain family 4, member a2)
- Clec4d (C-type lectin domain family 4, member d)
- Clec4e (C-type lectin domain family 4, member e)
- Col10a1 (collagen, type X, alpha 1)
- Csf1 (colony stimulating factor 1 (macrophage))
- Csf1r (colony stimulating factor 1 receptor)
- Cx3cr1 (C-X3-C motif chemokine receptor 1)
- Cxcr2 (C-X-C motif chemokine receptor 2)
- Cyp19a1 (cytochrome P450, family 19, subfamily a, polypeptide 1)
- Dph6 (diphthamine biosynthesis 6)
- Duoxa2 (dual oxidase maturation factor 2)
- F2rl1 (F2R like trypsin receptor 1)
- Fcer1g (Fc receptor, IgE, high affinity I, gamma polypeptide)
- Fgl2 (fibrinogen-like protein 2)
- Flt3 (FMS-like tyrosine kinase 3)
- Flt3l (FMS-like tyrosine kinase 3 ligand)
- Foxp3 (forkhead box P3)
- Fpr2 (formyl peptide receptor 2)
- Gmds (GDP-mannose 4, 6-dehydratase)
- Gpa33 (glycoprotein A33 transmembrane)
- Gpr183 (G protein-coupled receptor 183)
- Hbs1l (Hbs1-like (S. cerevisiae))
- Ifih1 (interferon induced with helicase C domain 1)
- Ighg2c (immunoglobulin heavy constant gamma 2C)
- Ighm (immunoglobulin heavy constant mu)
- Il10 (interleukin 10)
- Il15 (interleukin 15)
- Il18 (interleukin 18)
- Il2rg (interleukin 2 receptor, gamma chain)
- Il34 (interleukin 34)
- Il36g (interleukin 36G)
- Inpp5d (inositol polyphosphate-5-phosphatase D)
- Irf4 (interferon regulatory factor 4)
- Itgax (integrin alpha X)
- Itgb2 (integrin beta 2)
- Itgb6 (integrin beta 6)
- Jak3 (Janus kinase 3)
- Klra17 (killer cell lectin-like receptor, subfamily A, member 17)
- Lair1 (leukocyte-associated Ig-like receptor 1)
- Lgr5 (leucine rich repeat containing G protein coupled receptor 5)
- Lmbr1l (limb region 1 like)
- Lyn (Lyn proto-oncogene, Src family tyrosine kinase)
- Map3k14 (mitogen-activated protein kinase kinase kinase 14)
- Mavs (mitochondrial antiviral signaling protein)
- Mfap2 (microfibrillar-associated protein 2)
- Mgl2 (macrophage galactose N-acetyl-galactosamine specific lectin 2)
- Mir142hg (Mir142 host gene (non-protein coding))
- Mmp9 (matrix metallopeptidase 9)
- Mycl (Mycl proto-oncogene, bHLH transcription factor)
- Myd88 (myeloid differentiation primary response gene 88)
- Nfkb1 (nuclear factor of kappa light polypeptide gene enhancer in B cells 1, p105)
- Nfkb2 (nuclear factor of kappa light polypeptide gene enhancer in B cells 2, p49/p100)
- Nlrp10 (NLR family, pyrin domain containing 10)
- Nlrp1a (NLR family, pyrin domain containing 1A)
- Nub1 (negative regulator of ubiquitin-like proteins 1)
- Pclaf (PCNA clamp associated factor)
- Pla2g2d (phospholipase A2, group IID)
- Pld4 (phospholipase D family member 4)
- Prkce (protein kinase C, epsilon)
- Prkdc (protein kinase, DNA activated, catalytic polypeptide)
- Ptpn22 (protein tyrosine phosphatase, non-receptor type 22 (lymphoid))
- Ptpn6 (protein tyrosine phosphatase, non-receptor type 6)
- Ptprc (protein tyrosine phosphatase receptor type C)
- Relb (Relb proto-oncogene, NFKB subunit)
- Runx3 (runt related transcription factor 3)
- Siglech (sialic acid binding Ig-like lectin H)
- Sik3 (SIK family kinase 3)
- Slamf9 (SLAM family member 9)
- Spp1 (secreted phosphoprotein 1)
- Sppl2a (signal peptide peptidase like 2A)
- Stard7 (StAR related lipid transfer domain containing 7)
- Stat2 (signal transducer and activator of transcription 2)
- Stk4 (serine/threonine kinase 4)
- Tarm1 (T cell-interacting, activating receptor on myeloid cells 1)
- Tcf3 (transcription factor 3)
- Tgfb1 (transforming growth factor, beta 1)
- Ticam1 (TIR domain containing adaptor molecule 1)
- Tlr8 (toll-like receptor 8)
- Tmem127 (transmembrane protein 127)
- Tmprss6 (transmembrane serine protease 6)
- Tnf (tumor necrosis factor)
- Tnfsf11 (tumor necrosis factor (ligand) superfamily, member 11)
- Tnip1 (TNFAIP3 interacting protein 1)
- Traf3ip2 (TRAF3 interacting protein 2)
- Traf6 (TNF receptor-associated factor 6)
- Trappc9 (trafficking protein particle complex 9)
- Trpm4 (transient receptor potential cation channel, subfamily M, member 4)
- Tyk2 (tyrosine kinase 2)
- Tyrobp (TYRO protein tyrosine kinase binding protein)
- Uaca (uveal autoantigen with coiled-coil domains and ankyrin repeats)
- Vps13a (vacuolar protein sorting 13A)
- Wbp1l (WW domain binding protein 1 like)
- Wdfy4 (WD repeat and FYVE domain containing 4)
- Xcl1 (chemokine (C motif) ligand 1)
- Xcr1 (chemokine (C motif) receptor 1)
- Xrcc5 (X-ray repair complementing 5)
- Zbtb46 (zinc finger and BTB domain containing 46)
- Zdhhc2 (zinc finger, DHHC domain containing 2)

Identifier: MP:0008125
Parent terms: is a abnormal leukocyte cell number; is a abnormal dendritic cell morphology
Child terms with annotated genes: abnormal myeloid dendritic cell number (21); abnormal plasmacytoid dendritic cell number (29); increased dendritic cell number (61); decreased dendritic cell number (74); abnormal CD11b-high dendritic cell number (14); abnormal CD11b-low dendritic cell number (4); abnormal CD103-positive CD11b-low dendritic cell number (6)
